Set: PMC2820251__F1
Species: Homo sapiens
Database: Harmonizome dataset PFOCR Pathway Figure Associations 2024
Description: Innate immune evasion strategies of influenza viruses (Pathway Figure Optical Character Recognition, )
Study: PMC2820251
Link: https://pfocr.wikipathways.org/figures/PMC2820251__F1.html
Set type: pathway
Association: protein-pathway associations extracted from figures in published literature
Measurement: association by literature curation

Genes (7):
TANK, TRAF3, TRIM25, MAVS, TBK1, IRF3, TRAF6
